Gene set: PMC7902901-Table 12.xlsx-PAX5-Unnamed 7 PAX5
Species: Homo sapiens
Database: Enrichr library Rummagene transcription factors
Study: PMC7902901
Set type: gene sets mined from supplementary tables of open-access papers
Resource: https://rummagene.com/

Genes (294):
ABLIM3, ACER3, ADAM28, ADRA2A, AFF3, AGPAT3, AIM2, AK4, AK4P3, ANKRD22, ANKZF1, ANO6, AOC3, APOL1, APOL2, APOL6, ARG2, ARHGEF19, ASAP2, ASPHD2, ASXL3, ATAT1, ATF3, ATP6V0C, BAIAP2,
BANK1, BATF2, BCL7A, BHLHE41, BLK, BSN, C2, CA11, CALCOCO2, CALD1, CAPN11, CARM1, CASP7, CAV2, CBX7, CCDC146, CCR6, CD19, CD22, CD274, CD72, CD79A, CD79B, CD9, CDKN1A,
CEACAM1, CEACAM5, CEACAM6, CEACAM7, CEP164, CEP250, CIRBP, CLEC2L, CLU, COBL, COCH, COL11A2, COL4A4, COL7A1, COQ10A, CRAT, CREB3L4, CROCC, CRY2, CSNK1E, CTDSPL, CTSA, CXCR5, CXXC5, DAPP1,
DCAF4, DCAF4L1, DCAF4L2, DCAF6, DDX51, DDX55, DNALI1, DNASE1L3, DNM3, DOCK4, DOK7, DRAM1, DRC8, DSC2, DTX3L, DYNC1I1, ENDOD1, EPHB6, ESAM, ESPNL, ETFA, EZH1, FADS3, FAM167A, FANCE,
FBXO10, FBXO6, FBXO9, FCER2, FCRLA, FGFBP3, FGL2, FLVCR2, FRMD3, FUT4, GADD45B, GADD45G, GALC, GARIN5A, GARRE1, GBP5, GDF7, GEMIN6, GIGYF1, GPATCH4, GPD2, GPX1, GRB7, GRHL1, GRIN3A,
GUK1, GYPC, HIP1R, HLA-DOA, HOMER2, ICAM1, ID3, IDO1, IFI35, IFIT3, IFITM1, IFITM3, IL15, IL27, ILDR1, ILK, IMPDH2, IRF1, ITGA2B, ITGB3, ITGB5, JAK2, KCNJ2, KLHDC7B, KLHDC8A,
KREMEN1, LACTB, LAMA5, LAP3, LCP2, LDLR, LIMK1, LMNB1, LPAR1, LPCAT2, LRP12, LRRC14, LYPD5, LYSMD2, MAPRE1, MC1R, MED12L, MGLL, MICA, MICAL3, MICB, MITF, MMP11, MS4A1, MTHFD2,
MTHFSD, MXRA8, MYO1D, MYOF, N4BP3, NAB2, NAPSA, NLRC5, NUB1, NUCB1, NXPH4, OSBPL10, P2RX7, PARM1, PARP14, PARP9, PARVB, PAX5, PBXIP1, PC, PDCD1LG2, PEAR1, PGRMC1, PIK3C2B, PIM1,
PLA2G2D, PLEK, PLEKHG1, PLEKHG5, PLXNB3, PMEPA1, POLB, POLR3B, PPARGC1B, PPM1J, PRDM4, PRDX6, PRKAR2B, PROC, PRPS2, PRR11, PRRG4, PSG1, PSG3, PSG4, PSG6, PSG7, PSG8, PSG9, PSMB8,
PSMB9, PSME2, RAB20, RAB27B, RAB4A, RAMP3, RASD1, RCN1, RDH11, RHBDF2, RIPK2, RRS1, RTP4, SAMD14, SCD, SECTM1, SELP, SEMA6C, SENP3, SERPINE1, SESTD1, SFTPD, SH3RF1, SIN3B, SLC17A9,
SLC20A1, SMTNL1, SNX20, SNX22, SOCS1, SPARC, SPG7, SRC, STOM, SUCNR1, SUPV3L1, SURF6, SYNPO, TAMALIN, TAP1, TBX6, TCN2, TEAD2, TGIF1, TIFA, TMEM158, TNFSF10, TPTEP2-CSNK1E, TRAFD1, TRIM21,
TSC22D1, TSPAN9, TTC9, TUBB1, UBTF, VAMP2, VAMP5, VCL, VSIG10, WDFY1, WFS1, WNT3, WSB2, XCR1, ZNF324, ZNF324B, ZNF395, ZSCAN18, ZSCAN2
